abolished protein localization to microtubule during mitotic interphase
Schizosaccharomyces pombe, PomBase single-locus phenotype annotations

A cell phenotype observed in the vegetative growth phase of the life cycle in which the localization of a protein to one or more microtubules does not occur during interphase of the mitotic cell cycle.

Identifier: FYPO:0005441
Synonyms: abolished protein localisation to microtubule during mitotic interphase; abolished protein localization to microtubule during mitotic interphase during vegetative growth; protein localization to microtubule abolished during mitotic interphase
Parent terms: is a abolished protein localization to microtubule during vegetative growth
Child terms with annotated genes: abolished protein localization to microtubule plus-end during mitotic interphase (1)

Genes whose perturbation gives this phenotype (6):
- alp14 (microtubule polymerase alp14): alp14deltaC1 (partial_amino_acid_deletion, Not assayed or wild type, microscopy) PMID:24790093
- alp7 (kinetochore-associated protein Alp7): alp7delta (deletion, microscopy) PMID:14742702
- dad2 (DASH complex subunit Dad2): dad2delta (deletion, microscopy) PMID:20624975
- mal3 (microtubule-binding protein Mal3): mal3(1-143) (partial_amino_acid_deletion, Not assayed or wild type, microscopy) PMID:30973898
- mto2 (gamma tubulin complex linker Mto2): mto2delta (deletion, microscopy) PMID:15837798
- rsp1 (random septum position protein, DNAJ domain protein Rsp1): rsp1-1 (amino_acid_mutation, Not assayed or wild type, microscopy) PMID:15068790; rsp1delta (deletion, microscopy) PMID:15068790

Further genes annotated to more specific terms (1):
tea2
